Organism: Mus musculus
Source: Gene Ontology annotations
Aspect: biological process
Evidence codes: IBA biological aspect of ancestor; IDA direct assay; IEA electronic annotation; IMP mutant phenotype; ISO sequence orthology

Genes annotated directly (6):
- Cdkl5 (cyclin dependent kinase like 5): involved in, IDA PMID:22922712
- Dlg4 (discs large MAGUK scaffold protein 4): involved in, IDA PMID:22922712
- Lrrc4c (leucine rich repeat containing 4C): involved in, IDA PMID:22922712
- Sema4a (sema domain, immunoglobulin domain (Ig), transmembrane domain (TM) and short cytoplasmic domain, (semaphorin) 4A): involved in, IMP PMID:29981480
- Vstm5 (V-set and transmembrane domain containing 5): involved in, IMP PMID:27683913; IBA
- Wnt7a (WNT family member 7A): involved in, IEA; ISO

GO term: positive regulation of excitatory synapse assembly
Any process that activates or increases the frequency, rate or extent of excitatory synapse assembly.
Identifier: GO:1904891
Synonyms: positive regulation of excitatory synapse formation; up regulation of excitatory synapse assembly; up regulation of excitatory synapse formation; up-regulation of excitatory synapse assembly; up-regulation of excitatory synapse formation; upregulation of excitatory synapse assembly
Parent terms: is a positive regulation of synapse assembly; is a regulation of excitatory synapse assembly
Regulates: positively regulates excitatory synapse assembly
